Organism: Sus scrofa
Source: Gene Ontology annotations
Aspect: biological process
Evidence codes: IEA electronic annotation

Genes annotated directly (1):
- GNAS (GNAS complex locus): involved in, IEA

GO term: renal phosphate excretion
The elimination of phosphate ions from peritubular capillaries (or surrounding hemolymph in invertebrates) into the renal tubules to be incorporated subsequently into the urine.
Identifier: GO:0044722
Synonyms: renal phosphate ion excretion
Parent terms: is a renal tubular secretion
